Set: PMC8985862-Table3.XLSX-OTP-BRCA1 OTP
Species: Homo sapiens
Database: Enrichr library Rummagene transcription factors
Study: PMC8985862
Set type: gene sets mined from supplementary tables of open-access papers
Resource: https://rummagene.com/

Genes (937):
KDR, FH, FLCN, NMS, DICER1, ARFGEF2, AKR1C2, SMAD2, NFATC2, BDKRB1, RPL22, CASP1, PSME4, NOTCH2, POU5F1, FLT4, TUBA1C, NDRG1, GRIN2A, BRIP1, BCAN, PPBP, HTR5A, TUBB2A, RAD51D,
LCK, CCNA1, CDC20, ERCC4, KDM5A, FBXW2, TRIM27, KLF6, GNAT1, XIAP, CSPG5, EPS15, MSH2, CCT3, TFDP1, TRAF7, ASXL1, PBRM1, KCNJ5, MAP2K2, NRG1, F2R, PDCD1, FKBP9, SUZ12,
SMAD4, MDM2, HTR1A, CSF1R, MTOR, CRTC1, FGF20, SETD2, PIK3R1, RMI1, BIRC3, COMMD3-BMI1, PTPN11, KITLG, RPA1, USP7, PIK3R2, NFE2L2, CSF3R, SDHA, ATR, SDHD, MECOM, CDKN2D, DAXX,
XPA, C5AR2, TACR3, SRSF2, PIM1, MAP3K7, APOBEC3G, FOXA1, CASP7, ATRX, EBF1, HCRTR1, POLD4, SSX2B, CCNH, RELA, GRM3, OPRD1, LMNA, NPY4R2, FGF9, RET, WWTR1, FAS, LRP10,
PSMB5, RXFP4, PTPRC, DDB2, PTK2, FOXP1, USP11, TLR4, ABO, IDH1, HDAC7, SCN2A, FGF8, KAT6A, CUX1, ING2, BMI1, LMO2, FGFR1, NBN, SSX2, CUL4A, MAPK8, YWHAB, PROKR2,
HNF1B, FGF18, KMT2A, PLB1, NR4A3, BRCC3, E2F2, GALR1, SMIM38, MYOD1, TNFRSF10B, ABL1, CBFA2T3, AKAP9, HOXC13, KEAP1, PDPK1, SUPT16H, MSI2, AXIN2, NMU, ECE1, MET, PSMC5, MEN1,
CNTRL, TAC3, PPP2R5D, KMT2C, FBXW7, DDX3X, STAT3, MALT1, RBBP4, KL, HDAC3, FGF6, SMAD3, ATRIP, FGF1, KNG1, MLST8, DNM2, SSTR1, C5, H3-5, ZNF521, DROSHA, PRDM1, TUBA3D,
CDH1, BCL10, CSNK2A3, MAPKAP1, ID1, TP53, FCGR2C, ATF1, USP41P, PIP4K2B, PAK2, BABAM1, GPR37, SPHK1, TNFRSF10A, CLSPN, SLC22A23, CAMTA1, EZH2, HDAC1, BCL11A, FPR1, FOXO4, RAD51C, SND1,
MAP2K1, SMC1A, NMUR2, LRP1, PER1, APAF1, KAT6B, PAX5, H3C15, TFDP3, PRKCQ, SH2B3, PPP2R1A, PSIP1, MFN2, TET2, CBL, PSMB4, FOLR1, MAP3K1, PRMT5, NOP56, FOXO1, DDX10, HCRTR2,
RUNX1, POT1, TNRC6B, MUC16, GNAS, CXCL9, DNMT3A, TUBB6, LRP12, TPR, SPEN, KDM5C, RAF1, ANGPT1, ERBB3, HTR1F, POLQ, ABI1, PPP5C, ALK, CASP8, SIX1, ACVR2A, PLG, PTCH1,
CDX2, FANCD2, OPCML, SSX8P, EGFR, NOTCH3, HMGA2, CUBN, EHMT2, KIFC3, MITF, TFEB, BCL2L11, SNW1, ERCC3, TAL1, TAL2, SETSIP, TGFBR2, RARA, MAML2, FGF10, EYA3, CDK6, TOP1,
SDC1, BAP1, PLEKHM1, CDKN1B, FUS, EPHA3, FBXO11, PSD4, SCN4A, DSG2, MAP2K4, WAS, MSH6, PRLHR, NUP98, NPM1, ESR1, AVPR2, PLCG1, C3, KISS1R, POLD1, USP18, CDKN2C, PTPRK,
HLF, RBX1, AKT3, DIABLO, IKZF1, HSP90AA1, PBX1, ABRAXAS1, CBLB, TBX3, CSMD3, CCL28, TOP1MT, FSHR, XPO1, NSD2, HGF, GC, SSRP1, NUP214, APOB, SSX3, ZNF385A, PRKAG3, BCL11B,
CIC, BIRC8, BTK, PIK3AP1, IFNB1, TOP2B, PRKCB, FEN1, FGF2, CDK12, B2M, MC3R, TP53BP1, PDGFRA, JAK1, MLH1, SF3B1, MUC4, SSX7, CREB3L1, NF1, EXO1, RBBP8, CYP2R1, LPL,
MACC1, POLD3, COL2A1, SCN7A, SDHC, HTR6, CIITA, BCOR, CD19, PROKR1, EIF3E, MYB, CREB3L2, NF2, GATA1, NUTM1, FLT3, BRS3, CCT4, TNFAIP3, CXCR4, LPP, PRIM1, NCOR1, NPY4R,
GSK3A, FCGR2B, TUBA1A, ELL, CCR9, TUBB1, ATP2B3, STAG2, FOXL2, HIF1A, NSD3, CCND3, MAPK1, TUBB4A, PPP2R5C, TACR2, ZRSR2P1, LEF1, CSNK2A1, RMI2, ETNK1, RAD21, DDIT3, COL1A1, ATP1A1,
RXFP3, CCNE1, RHOH, CTNNB1, MOV10, RIGI, H3C14, PDGFRB, PLAG1, BUB1B, PRF1, TRAF6, LATS2, SOS1, EPAS1, IRF4, WRN, ERG, PPP2CA, ZBTB16, BLM, AVPR1B, NRAS, PHF6, CSPG4,
GPR37L1, ANGPT2, TUBB4B, APC, GSK3B, CBX8, CBLC, GNAQ, XRCC2, RANBP2, PAX8, SSX4, TERT, DSG3, PRKAR1A, SDHAF2, TTC28, FPR3, EXT2, RECQL4, ETV4, CHD4, TP63, TUBB2B, SOX2,
ADRB2, APOBEC3F, FGF22, STAT6, AR, VCAN, DCC, GRPR, ELF3, CASP9, DSG1, ARHGAP26, EWSR1, MUTYH, GPC3, CCND2, AXIN1, MAP3K13, F2, PSMB1, NOTCH4, WT1, YWHAE, IKBKB, TMEM127,
GNB2, CCR6, LDLR, ARHGEF12, CASP6, AMER1, PPP2R5B, SMARCA4, TIPARP, NDE1, CRBN, CCNB1IP1, YWHAG, DNA2, MRE11, TYMS, VEGFA, SCN8A, INHBA, CDK1, COL15A1, NAB2, LZTR1, MPL, POU2AF1,
STK11, KRAS, CTCF, PDYN, MTCP1, AGO4, UIMC1, PDPK2P, TSC1, PHOX2B, CD79A, MAF, FGFR4, KEL, OPRM1, CHEK2, TP73, CD274, EP400, HEY1, PRIM2, CALR, CCNA2, CREBBP, STAT5B,
BARD1, GHSR, GPC5, POMC, NLRC4, BNC2, ACVR1, GPER1, HSPG2, GNG13, BCL9L, DSP, TOP2A, DEK, PIP4K2A, CEBPA, BRAF, SGK1, SCN1A, USP8, BECN1, KMT2D, NRG2, LRP1B, BDKRB2,
RPS6KB2, PRKAA2, BTRC, BCORL1, EXT1, RBM10, FBXL5, LAMA3, VHL, CBFB, CXCR3, PHLPP1, SSX6P, RBBP7, AFDN, TUBA3C, ACSL3, XRN2, PHC2, BRD4, HIP1, MED12, ZEB1, SYK, ITK,
MN1, PRKACA, HNRNPA2B1, RRAS2, CCT6B, FGF17, HSP90AA4P, CD80, TRRAP, SUFU, BRD3, TUBB3, NOTCH1, EDNRA, FBXW10B, RHOA, FAT4, STXBP4, RING1, TRH, BCL6, MAML3, TNRC6A, H3-3A, TRIB3,
C5AR1, SFRP4, NFKB1, FANCE, POU5F1B, POLE, RAP1GDS1, RRM1, SCN3A, CDKN1A, IL7R, ABL2, KAT2B, ALDH5A1, FPR2, POLE2, PHC3, LHCGR, ACTR1A, GATA2, CCND1, IRS4, AGTR2, PKP1, XCL1,
FGF3, NUMA1, HTR2A, FLT1, TOP3A, TUBB, SKIC2, CYSLTR1, JUN, PSMD3, ARHGEF5, IRS1, USP2, SRC, GRB2, FANCG, FANCF, CDK4, NTRK3, TSHR, DDX6, TNFRSF10C, MLF1, OLIG2, ACKR3,
HOXA9, CDH11, FANCA, OPRK1, AKR1C1, ETV6, FANCC, CDKN2A, ZFHX3, AFF3, DDX5, RAD51B, FGFR3, WIF1, NT5C2, HTR4, ZRSR2, PMS2, TNFRSF10D, DCTN1, CYLD, TPM3, BCL2, CXCL13, PML,
BMPR1A, ATM, PIP5K1C, SOCS1, SSX5, BAZ1B, SSX1, FGF4, SLC34A2, CYP19A1, RPS27A, FBXW10, MDC1, KAT2A, KIF5B, MAX, MYCN, ETV1, ARID1B, SDC2, PTPN13, NPFFR2, ELK4, PSMB6, KNL1,
IFNL2, DDB1, SCN5A, TLX1, IL6ST, PSME1, FUBP1, S1PR1, MUC1, AKT1, TP53BP2, APOBEC3D, FCGR2A, HOXA13, CLTC, FGFR2, STAG1, PSMD13, MRTFA, LMNB1, PYY3, TRIM24, MC4R, POLA1, TTR,
FHIT, PSMD10, PTEN, NPBWR1, FGF16, LRP2, CCKBR, RSPO2, TNFRSF14, LMO1, VIM, TENT5C, PAX3, SMARCB1, IFNL3, HRAS, RAD50, TBL1XR1, RGS7, FURIN, RSPO3, PATZ1, ECE2, PSAP, CACNA1D,
SPOP, RECQL, TCF3, PENK, CARD11, BRCA2, IFIH1, SYNPO2, AKR1C4, PSMD1, APOBEC3H, LRIG3, PTPRB, AKR1C3, MC2R, CBX4, JAK2, TNRC6C, NTRK1, SCN10A, PPP3CC, CD86, HMGB1, KLF4, EP300,
IDH2, MDM4, POLD2, PRDM16, GTSE1, FOS, CABIN1, PSMA4, IFNL1, POLA2, MC5R, CCL27, TET1, LPAR1, GHRL, PDCD1LG2, SALL4, RALY, SDHB, FGF7, SSX4B, PHLPP2, XCL2, RICTOR, NCOR2,
NR3C1, POLE3, PYY, VAV1, GLI1, LATS1, EPHA7, PARP2, SH3GL1, PPARG, EYA1, MAMLD1, PRKAR2B, ROS1, HNF1A, NLRP3, HOXC11, CHMP4C, FGF5, AKT2, RNF43, TACR1, MAPK14, PHC1, SKAP1,
FNTA, FGF23, ARID1A, KIF13A, ETS1, PARP3, INSR, QKI, NCAN, ETV5, MAPKAPK5, SCN11A, EPOR, HTR2C, TRAF2, F2RL2, TCF7L2, ARNT, PARP1, TPX2, UBR5, CPAP, XPC, FLI1, SFPQ,
TFE3, RAC1, SRSF3, ERCC5, PSMC3, MLLT10, MYH9, KIT, PTPRT, JAK3, CTNND1, CREB1, PIK3CA, SMARCD1, FAT1, FOXO3, CYP24A1, NMBR, GMNC, PREX2, ERCC2, ERBB4, AFF4, CDC73, ERBB2,
FANCM, PFDN5, RUNX1T1, CHUK, HUS1, CNOT3, CARS1, TSC2, GATAD2A, TOPBP1, ELF4, CCDC6, RB1, PIP5K1A, FES, REL, UBC, PNLIP, PPP6C, PPM1D, KDM6A, SET, APOBEC3B, ARID2, PPP2R5A,
PIK3CB, GNA11, STIL, BCL9, SMARCE1, FBXO6, CCR3, MAP2K6, TUBA4A, NCOA2, FBXW11, SETBP1, CCR8, SCN9A, TUBA1B, PALB2, SMO, PCM1, BTG1, BCL3, TRIM33, NEK10, PTK6, SSX9P, GATA3,
CCT5, CDC25B, H3C13, MNAT1, HIRA, HERC2, U2AF1, DDR2, RGS9, CGA, JAZF1, AGO1
